Transcription factor: NKX2-3 (NK2 homeobox 3)
Species: Homo sapiens
Database: ChEA3 tissue library, endocrine glands
Content: genes co-expressed with the factor in samples of this tissue

Co-expressed genes (300):
TMPRSS11E, DIPK1C, SOX21, ZNRF2P3, SAXO1, TRBV10-3, TMPRSS5, BCRP8, ROPN1, CH17-124M20.1, BPIFA4P, GTF2F2P2, HNRNPCL3, GNAT2, CYCSP26, AC003002.4, AC067940.1, OR10AE3P, SETP3, H2AC10P, RP11-554D15.2, ANKRD34C, PPDPFL, AC026954.6, CRCT1,
HNRNPCL4, SUPT20HL1, FAM74A3, RP11-720N19.1, PITX2, TLK1P1, LRRC53, TRAV10, FXYD3, MYADML2, AC011295.1, TGM7, LONRF2P2, APOA5, OR2K2, RP11-259G18.1, SGCG, RP11-54F2.1, RP11-311D14.1, PXT1, FCF1P1, CLCA1, AL022578.1, GSC, HDC,
DEFA4, RP11-475E11.9, KLF1, KRT6B, RP11-382B18.3, CERS3, RP4-614C10.1, MAB21L1, ZNF324B, AC005077.8, HRCT1, PCARE, HMGB3P22, RP11-797J4.1, RP11-573M3.3, FXYD1, APOA4, SOX3, RP11-336N8.3, PMS2P7, TREHP1, RP11-343C2.10, KLHL38, FOXA1, FBXO39,
SMR3B, CLC, BTBD10P2, HSD11B1, RP11-90E9.1, SOX2, RPL12P2, ANKRD34A, RBM14-RBM4, PCDHB6, ENPP7P2, TNMD, RP4-791K14.2, WNT2, LNP1, CTD-2006C1.13, CAPNS2, HOXA13, MYPN, RP11-211G3.2, UCP3, SDR16C5, BNIP3P39, TRIM80P, H3-7,
CLDN8, AC003002.6, ADRB2, VN1R83P, TULP1, SMPX, RFESD, RNF39, TRAV26-2, SUMO2P17, SOX10, TRAV4, ASPN, H3C6, CTD-3222D19.2, SLC26A3, LRRC14B, C2CD4B, C12orf42, PACSIN1, H2BC20P, HES1, U91328.2, RPS6P7, AC004076.9,
RP11-540D14.8, AC008694.3, ABRA, AC008268.2, LOC100421166, ASB2, ANKRD36BP1, AC092570.3, CTD-2224J9.8, PAX7, CDC42P1, SPRR3, PMS2P2, RP11-195F19.5, AL590762.11, NTF4, MTCO1P48, PI16, CAV3, ADGRF3, LIN28AP1, PMS2CL, RP11-3K24.3, CRYBB3, SEPTIN7P9,
ANKRD2, ITPRID1, PON3, ADRB1, CIMAP1A, ELF5, FP325317.1, SLU7, RAB4B-EGLN2, SALL4P7, ZBED8, NANOGNBP2, CACNG1, UBTFL8, NPPC, CH17-270A2.2, RTL1, RP11-578F21.1, CTD-2554C21.1, APOBEC2, ZGPAT, SMTNL2, PKDREJ, PACSIN3, BEST3,
H3C11, ITM2A, DBP, CHRNG, SDR42E2, ADCYAP1, NPM1P24, RTL3, DNAJB4, AC099535.4, MFSD8, WBP1, SLC39A2, AC069368.3, CAPN6, MUC7, PRPF3, ANKRD35, C6orf52, KERA, USP43, CSF3, PMS2P1, ABCB5, EGFLAM,
TFAP2B, H2BC16P, RP11-268I9.1, C19orf81, TCF15, TRIM13, MAGED4, ZNF750, H2AC12, ING1, NAP1L1P2, HSD3BP5, WRAP53, CABCOCO1, H4C16, HELQ, CLDND2, RP11-723O4.6, RP11-383G6.4, CDH15, TPSAB1, MEOX2, PDE4D, MESTP1, MYOZ2,
ICOS, LPAR6, ZIC4, CCR10, RP11-763B22.7, ROPN1B, ASB5, RP11-210N13.1, NPM1P14, RPS2P45, CTC-441N14.4, CCT6B, AL358113.1, TRAF6, ATF1, MLIP, LMOD2, CILP, HNRNPA1P69, PPP1R3D, CEP83, ZC3H11B, SNHG33, RPL32P3, TUBA5P,
F2, STAP1, HCRTR1, MFAP5, TRAT1, EAPP, PPP1R3E, KLF9, SLC10A1, ALDOB, ZNF8-ERVK3-1, MFRP, METTL1, IL32, HEY1, OR13E1P, ZNF474, H2BC7, EIF1AX, ARHGAP11B, PLIN5, AC018755.18, POU5F1P3, PUS1, OLFM4,
NCF1B, PPM1B, CHEK2P2, LRRC37A3, RBFOX1, AC000078.5, H2BC21, M1AP, AKR7A3, CCNK, RBAK-RBAKDN, ZNF181, ATG13, FRY, POU2F3, TTC32, DNAJB12, MN1, TMEM69, CTB-52I2.4, C12orf57, LRRC26, HNRNPA1P27, TBC1D23, TLE4
